GO term: negative regulation of eating behavior
Species: Canis lupus familiaris
Database: Gene Ontology annotations
Description: Any process that stops, prevents or reduces the frequency, rate or extent of eating behavior.
Identifier: GO:1903999
Synonyms: down regulation of eating behavior; down regulation of eating behaviour; down-regulation of eating behavior; down-regulation of eating behaviour; downregulation of eating behavior; downregulation of eating behaviour
Parent terms: is a regulation of eating behavior; is a negative regulation of feeding behavior
Regulates: negatively regulates eating behavior
Aspect: biological process
Evidence codes: IEA electronic annotation

Genes annotated directly (2):
- PYY (peptide YY): involved in, IEA
- NPY2R (neuropeptide Y receptor Y2): involved in, IEA
